Organism: Mus musculus
Source: Enrichr library MGI Mammalian Phenotype 2017
Set type: genes associated with a phenotype

Genes (17):
Foxp3, Hivep2, Atg5, Tcra, Jak3, Alpl, Ncaph2, Ets1, Lrfn2, Wwox, Ccr7, Fads2, Rfx5, Twist2, Ikzf1, Atcay, Bcl11b

Gene list: MP:0002371 abnormal thymus cortex morphology
